Organism: Homo sapiens
Source: Enrichr library PFOCR Pathways 2023
Set type: genes read from a pathway figure of a published paper
Resource: https://pfocr.wikipathways.org/

Genes (9):
IL10, IL21, IL6, IL22, GATA3, FOXP3, IL22B, IL13, CD4

Set: PMC5649483 F1
Study: PMC5649483
